# T-helper 17 cell differentiation

Organism: Xenopus tropicalis
Source: Gene Ontology annotations
Aspect: biological process
Evidence codes: ISS sequence or structural similarity

The process in which a relatively unspecialized T cell acquires the specialized features of a T-helper 17 (Th17) cell. A Th17 cell is a CD4-positive, alpha-beta T cell with the phenotype RORgamma-t-positive that produces IL-17.

Genes annotated directly (1):
- batf (basic leucine zipper transcription factor, ATF-like): acts upstream of or within, ISS

Identifier: GO:0072539
Parent terms: is a alpha-beta T cell activation involved in immune response; is a T cell differentiation involved in immune response; is a T-helper cell differentiation; part of T-helper 17 type immune response
Child terms with annotated genes: T-helper 17 cell lineage commitment (1)
